# th1th17

Organism: Homo sapiens
Source: Harmonizome dataset GeneRIF Biological Term Annotations
Set type: biological term
Association: gene-biological term associations from literature-supported statements describing functions of genes
Measurement: association by literature curation

Genes (10):
- TNFSF15 (TNF superfamily member 15)
- IL12A (interleukin 12A)
- IL17A (interleukin 17A)
- CLEC7A (C-type lectin domain containing 7A)
- HLA-DRB1 (major histocompatibility complex, class II, DR beta 1)
- CD209 (CD209 molecule)
- IL12B (interleukin 12B)
- IFNG (interferon gamma)
- IL10 (interleukin 10)
- TSLP (thymic stromal lymphopoietin)
